Disease: hereditary spastic paraplegia 35
Species: Mus musculus
Database: Rat Genome Database disease ontology annotations
Description: A hereditary spastic paraplegia that has material basis in mutation in the FA2H gene on chromosome 16q23.1.
Identifier: DOID:0110786
Synonyms: autosomal recessive spastic paraplegia 35; autosomal recessive spastic paraplegia 35, with or without neurodegeneration; autosomal recessive spastic paraplegia type 35; dysmyelinating leukodystrophy and spastic paraparesis; dysmyelinating leukodystrophy and spastic paraparesis with or without dystonia; FA2H-RELATED CONDITION
Parent terms: is a autosomal recessive disease; is a hereditary spastic paraplegia
Evidence codes: IAGP association of genotype and phenotype; ISO sequence orthology

Genes annotated directly (2):
- Cyp2u1 (cytochrome P450, family 2, subfamily u, polypeptide 1): ISO from ClinVar PMID:16783378
- Fa2h (fatty acid 2-hydroxylase): IAGP from MouseDO; ISO from OMIM; ISO from ClinVar PMID:15337768
